Organism: Homo sapiens
Source: Harmonizome dataset TargetScan Predicted Conserved microRNA Targets
Set type: microRNA
Association: target gene-microRNA associations predicted using conserved miRNA seed sequences
Measurement: association by computational motif search

Genes (84):
- NREP (neuronal regeneration related protein)
- PABPC4 (poly(A) binding protein cytoplasmic 4)
- SEMA4D (semaphorin 4D)
- FAM149B1 (family with sequence similarity 149 member B1)
- WNK3 (WNK lysine deficient protein kinase 3)
- CYRIB (CYFIP related Rac1 interactor B)
- CLCN5 (Cl-/H+ antiporter 5)
- YTHDF3 (YTH N6-methyladenosine RNA binding protein F3)
- SH3BP4 (SH3 domain binding protein 4)
- HTR2C (5-hydroxytryptamine receptor 2C)
- ELAPOR1 (endosome-lysosome associated apoptosis and autophagy regulator 1)
- YLPM1 (YLP motif containing 1)
- CDC14B (cell division cycle 14B)
- DOC2A (double C2 domain alpha)
- FGF11 (fibroblast growth factor 11)
- RMI1 (RecQ mediated genome instability 1)
- SHANK2 (SH3 and multiple ankyrin repeat domains 2)
- TAL1 (TAL bHLH transcription factor 1, erythroid differentiation factor)
- PDE7B (phosphodiesterase 7B)
- CHTF8 (chromosome transmission fidelity factor 8)
- TENT5C (terminal nucleotidyltransferase 5C)
- ADAMTS17 (ADAM metallopeptidase with thrombospondin type 1 motif 17)
- PEG10 (paternally expressed 10)
- INSYN2A (inhibitory synaptic factor 2A)
- ERO1B (endoplasmic reticulum oxidoreductase 1 beta)
- ACAP2 (ArfGAP with coiled-coil, ankyrin repeat and PH domains 2)
- NDEL1 (nudE neurodevelopment protein 1 like 1)
- ELN (elastin)
- UNC45B (unc-45 myosin chaperone B)
- NIPA1 (NIPA magnesium transporter 1)
- SNRPA (small nuclear ribonucleoprotein polypeptide A)
- USP27X (ubiquitin specific peptidase 27 X-linked)
- FUS (FUS DNA/RNA binding protein)
- IRS1 (insulin receptor substrate 1)
- ENTREP2 (endosomal transmembrane epsin interactor 2)
- AMMECR1 (AMMECR nuclear protein 1)
- NRARP (NOTCH regulated ankyrin repeat protein)
- CSK (C-terminal Src kinase)
- TSPAN3 (tetraspanin 3)
- RPS6KA3 (ribosomal protein S6 kinase A3)
- ZMYM2 (zinc finger MYM-type containing 2)
- SEPTIN11 (septin 11)
- FTH1 (ferritin heavy chain 1)
- IP6K3 (inositol hexakisphosphate kinase 3)
- NWD2 (NACHT and WD repeat domain containing 2)
- GRIA4 (glutamate ionotropic receptor AMPA type subunit 4)
- TANC2 (tetratricopeptide repeat, ankyrin repeat and coiled-coil containing 2)
- FLVCR1 (FLVCR choline and heme transporter 1)
- MTUS2 (microtubule associated scaffold protein 2)
- SIX4 (SIX homeobox 4)
- ARB2A (ARB2 cotranscriptional regulator A)
- CLSPN (claspin)
- DNAJC8 (DnaJ heat shock protein family (Hsp40) member C8)
- ARFGEF1 (ARF guanine nucleotide exchange factor 1)
- GFPT2 (glutamine--fructose-6-phosphate transaminase 2)
- CCDC136 (coiled-coil domain containing 136)
- CHST3 (carbohydrate sulfotransferase 3)
- UVRAG (UV radiation resistance associated)
- ETV1 (ETS variant transcription factor 1)
- KLHL3 (kelch like family member 3)
- CNOT2 (CCR4-NOT transcription complex subunit 2)
- TRAF3 (TNF receptor associated factor 3)
- KCNK3 (potassium two pore domain channel subfamily K member 3)
- ZC3H13 (zinc finger CCCH-type containing 13)
- KCNN3 (potassium calcium-activated channel subfamily N member 3)
- ZNF516 (zinc finger protein 516)
- DIP2C (DIP2 acetate--CoA ligase C (putative))
- SGMS2 (sphingomyelin synthase 2)
- ATXN7L3 (ataxin 7 like 3)
- THRB (thyroid hormone receptor beta)
- SPATS2L (spermatogenesis associated serine rich 2 like)
- SMARCA5 (SNF2 related chromatin remodeling ATPase 5)
- RANBP10 (RAN binding protein 10)
- ANKRD52 (ankyrin repeat domain 52)
- KCNA1 (potassium voltage-gated channel subfamily A member 1)
- TET3 (tet methylcytosine dioxygenase 3)
- ZNF652 (zinc finger protein 652)
- HIC2 (HIC ZBTB transcriptional repressor 2)
- LDLRAD4 (low density lipoprotein receptor class A domain containing 4)
- AGFG1 (ArfGAP with FG repeats 1)
- MCTP2 (multiple C2 and transmembrane domain containing 2)
- FOXP2 (forkhead box P2)
- NFIA (nuclear factor I A)
- LPP (LIM domain containing preferred translocation partner in lipoma)

Set: hsa-miR-1225-5p
Link: http://www.targetscan.org/cgi-bin/targetscan/vert_70/targetscan.cgi?mirg=hsa-miR-1225-5p
